Cvt complex
Saccharomyces cerevisiae S288C, Gene Ontology annotations

A protein complex that is involved in the Cvt pathway. In budding yeast, the Cvt complex consists of multimers of preApe1p.

Identifier: GO:0034270
Synonyms: cytoplasm to vacuole targeting complex; cytoplasm-to-vacuole targeting complex
Parent terms: is a protein-containing complex; part of cytoplasm
Aspect: cellular component
Evidence codes: IDA direct assay

Genes annotated directly (4):
- AMS1 (alpha-mannosidase): part of, IDA PMID:12479808; IDA PMID:20659891
- APE1 (metalloaminopeptidase APE1): part of, IDA PMID:20659891; IDA PMID:9151668; IDA PMID:9412464
- ATG19 (Atg19p): part of, IDA PMID:11430817; IDA PMID:12479808; IDA PMID:20659891
- ATG34 (Atg34p): part of, IDA PMID:20639194; IDA PMID:20659891
